Organism: Xenopus tropicalis
Source: Gene Ontology annotations
Aspect: biological process
Evidence codes: IBA biological aspect of ancestor; IEA electronic annotation

Genes annotated directly (2):
- mpv17l (MPV17 mitochondrial membrane protein-like): involved in, IBA
- slc35f6 (solute carrier family 35 member F6): acts upstream of or within, IEA

GO term: negative regulation of mitochondrial outer membrane permeabilization involved in apoptotic signaling pathway
Any process that stops, prevents or reduces the frequency, rate or extent of mitochondrial outer membrane permeabilization involved in apoptotic signaling pathway.
Identifier: GO:1901029
Synonyms: down regulation of mitochondrial outer membrane permeabilization; down regulation of MOMP; down-regulation of mitochondrial outer membrane permeabilization; down-regulation of MOMP; downregulation of mitochondrial outer membrane permeabilization; downregulation of MOMP
Parent terms: is a negative regulation of organelle organization; is a negative regulation of mitochondrial membrane permeability; is a regulation of mitochondrial outer membrane permeabilization involved in apoptotic signaling pathway; is a negative regulation of apoptotic signaling pathway
Regulates: negatively regulates mitochondrial outer membrane permeabilization
